# nemaline myopathy 2

Organism: Danio rerio
Source: Alliance of Genome Resources disease annotations
Evidence codes: IEA electronic annotation

A nemaline myopathy that has material basis in homozygous or compound heterozygous mutation in the NEB gene on chromosome 2q23.

Associated genes (1):
- neb (nebulin): implicated via orthology, IEA based on NEB (Hsa), Neb (Mmu)

Identifier: DOID:0110928
Synonyms: congenital myopathy 2; NEM2; nemaline myopathy 2, autosomal recessive; nemaline myopathy caused by mutation in the nebulin gene; nemaline myopathy, NEB-related; nemaline myopathy type 2
Parent terms: is a autosomal recessive disease; is a nemaline myopathy
